chemical compound accumulation: decreased (D-glycero-D-altro-octulose-1,8-bisphosphate)
Saccharomyces cerevisiae S288C, Saccharomyces Genome Database phenotype annotations

Parent terms: is a chemical compound accumulation: decreased

Genes whose perturbation gives this phenotype (1):
- SHB17 (sedoheptulose-bisphosphatase): null, classical genetics PMID:21663798
